salicylate 5-hydroxylase (NADH) activity
Arabidopsis thaliana, Gene Ontology annotations

Catalysis of the reaction: salicylate + NADH + O2 + H+ = 2,5-dihydroxybenzoate + NAD+ + H2O.

Identifier: GO:0034785
Parent terms: is a oxidoreductase activity, acting on paired donors, with incorporation or reduction of molecular oxygen, NAD(P)H as one donor, and incorporation of one atom of oxygen
Aspect: molecular function
Evidence codes: IBA biological aspect of ancestor; IDA direct assay

Genes annotated directly (1):
- DMR6 (2-oxoglutarate (2OG) and Fe(II)-dependent oxygenase superfamily protein): enables, IDA PMID:28899963; IBA
